MP_MYOCARDIAL_FIBER_DEGENERATION
Mus musculus, MSigDB 2026.2.Mm, Mammalian Phenotype Ontology

deterioration or destruction of the terminally differentiated, non-proliferative, cardiac muscle fibers, the multinucleated muscle cells of the heart

Exact source: MP:0004566

Members (29):
Abca5, Acadm, Acadvl, Ackr3, Bag3, Bcl6, Chd2, Cox14, Des, Dmd, Dtna, Ecsit, Fancl, Hey2, Hif3a, Ighmbp2, Lama4, Lmna, Mpzl3, mt-Co1, Mto1, Ppara, Ptcd2, Scn8a, Serpinc1,
Sos1, Trex1, Trim54, Vegfa
